proacrosomal vesicle fusion (GO:0120211)
Mus musculus, miEAA, GO Annotations indirect mature

microRNAs (3):
mmu-miR-26a-5p, mmu-miR-301b-3p, mmu-miR-340-5p
